Gene set: crat
Organism: Homo sapiens
Source: Harmonizome dataset GeneRIF Biological Term Annotations
Set type: biological term
Association: gene-biological term associations from literature-supported statements describing functions of genes
Measurement: association by literature curation
carnitine O-acetyltransferase. This gene encodes carnitine acetyltransferase (CRAT), which is a key enzyme in the metabolic pathway in mitochondria, peroxisomes and endoplasmic reticulum. CRAT catalyzes the reversible transfer of acyl groups from an acyl-CoA thioester to carnitine and regulates the ratio of acylCoA/CoA in the subcellular compartments. Two transcript variants encoding different isoforms have been found for this gene. [provided by RefSeq, Apr 2012] (NCBI Entrez Gene Database, 1384)

Genes (4):
CPT1A, CPT2, CROT, CRAT
